# cytoophidium

Organism: Xenopus tropicalis
Source: Gene Ontology annotations
Aspect: cellular component
Evidence codes: IBA biological aspect of ancestor

A filamentous, membrane-less subcellular structure composed primarily of polymerized metabolic enzymes, most notably cytidine triphosphate synthase (CTPS). Cytoophidia are evolutionarily conserved structures found across archaea, bacteria, and eukaryotes.

Genes annotated directly (2):
- ctps1 (CTP synthase 1): is active in, IBA
- ctps2 (CTP synthase 2): is active in, IBA

Identifier: GO:0097268
Parent terms: is a supramolecular fiber
